# PMC3102668-pone.0019774.s021.xls-LT10 Vs LT9-down Regulation-Human Gene

Organism: Homo sapiens
Source: Enrichr library Rummagene signatures
Set type: gene sets mined from supplementary tables of open-access papers
Resource: https://rummagene.com/

Labelled down (22):
AMPD1, ARG2, CACNG1, CCNG1, EGF, ENO3, FUT1, GLO1, GPD1, GPI, MAN2A2, MYL11, NDUFB6, PFKM, PGAM2, PGK1, PKM, POLR1D, PRKAA2, RYR1, SUCLG1, WWP1

Study: PMC3102668
